Organism: Homo sapiens
Source: ChEA3 tissue library, pancreas
Content: genes co-expressed with the factor in samples of this tissue

Co-expressed genes (300):
SCAF1, SAMD1, TBL3, SACK1H, RPS6KA4, CHERP, MAP1S, ZNF282, NELFB, WDR24, ZNF865, MED16, NCLN, TBC1D10B, NOC4L, MAP3K11, TMEM250, C19orf47, CPTP, RAVER1, PPAN-P2RY11, SCRIB, CASKIN2, POLRMT, PKP3,
ZNF628, POLD1, RPUSD1, LRFN4, BOK, SF3A2, RBM42, SIX5, INTS1, AP5B1, SLC2A4RG, NLRX1, HSF1, PRR12, ITPK1, SLC10A3, RFX1, CHMP1A, CORO1B, ZNF213, BOP1, PYCR3, SAMD10, ATG2A, AP2A1,
CNPPD1, CDIPT, WIZ, NR1H2, ALDH16A1, ZNF408, RNPEPL1, BCL9L, UNC93B1, FBXL19, SART1, CIC, SH3GL1, HGH1, EPN1, STRN4, CAPN1, TMEM129, MED25, SCAMP4, CLN6, HACL2, ZNF646, TRMT61A, FIZ1,
REXO1, SLC25A10, LGALS3BP, GMEB2, VAC14, NDOR1, MEN1, TKFC, JUP, ARHGAP39, BCAR1, DYNC2I2, PEX10, ARHGDIA, NCAPH2, TNRC18, PAQR4, ERF, BRAT1, DVL1, ZNF598, ZYX, PWWP2B, SHARPIN, DDX54,
CARD10, MISP, MEPCE, EEFSEC, ATAD3A, ALG12, RNF31, GRWD1, PLCB3, KLHL26, SETD1A, PTPN23, SLC52A2, LRRC45, TTLL12, TUT1, SNX8, AGRN, PEX14, NCOR2, NUP62, ADAMTSL5, B4GALT2, FZR1, GPS1,
DPP9, PHRF1, LMF2, GIPC1, PRPF6, ZNF777, AXIN1, MBD3, ATG9A, TRAF7, MLLT1, SMPD4, TRAF2, BTBD2, TRIOBP, RPAP1, FPGS, FKBP8, RIN1, ACTMAP, TRIM28, CAPN15, LRRC14, SPNS1, GPAA1,
UPF1, ZBTB45, CTU1, EDC4, ATP13A2, TRMT2A, TAB1, PPP6R1, CTDSP1, LIPE, CCDC97, KIAA2013, SLC4A2, PKN1, TRIM11, TMUB1, MAD1L1, ZNF219, MARK2, PIGQ, MIER2, ZC3H3, TAF6, TOMM40, XRCC3,
ADRM1, RNF40, ZNF768, ZGPAT, CDC42EP2, PCNX3, MAF1, ORAI1, MED22, ZNF837, RFNG, DUS1L, PRKCSH, MBOAT7, TRABD, MICALL1, CTU2, EGLN2, SH3BP1, PLOD3, XYLT2, LSR, TPRN, PLEC, NIBAN2,
LIMK1, TEDC1, NUMA1, TP73, RAB43, SSH3, SAPCD2, CLCN7, NECAB3, AKT1, EHD2, PIEZO1, TRIM8, WDR81, MUS81, PARP3, EVI5L, ZNF579, EHD1, SLC35C1, EHMT2, ESS2, BRF1, SFN, TONSL,
CLUH, PTBP1, SHKBP1, ESRRA, MAZ, PLXNB2, TMEM161A, PITPNM1, PPP1R26, ADGRE5, ANKRD9, CAPG, SEPTIN9, MPND, CENPB, HGS, GHDC, DHX34, RPTOR, SLC27A4, ARMC6, ABHD16B, PCIF1, FLOT2, SLC1A5,
PML, RNF126, XAB2, VARS1, ZFP41, CNOT12, TOR4A, CD151, TWF2, OSBPL5, C11orf68, ZNF205, PELP1, FBXO46, SIRT7, MRM1, NELFA, ADAM15, ELL, GJB3, CCDC9, CAPNS1, SLC52A3, GPR137, MAP7D1,
KLF16, MCM5, RP11-1212A22.1, RP11-958N24.1, NAA60, THEM6, PPRC1, BICRA, GRK2, TTC7A, ATP13A1, SLC26A1, PIK3R2, ZNF526, PGAP6, FBRS, PLCD3, RIPOR1, PKD1P1, UCKL1, MED15, TMEM184B, EFNB1, TIGD5, ABHD17AP1

Transcription factor: ZNF574 (zinc finger protein 574)
